# positive regulation of isotype switching to IgG isotypes (GO:0048304)

Organism: Mus musculus
Source: miEAA, GO Annotations indirect mature

microRNAs (73):
- mmu-miR-106a-5p
- mmu-miR-106b-5p
- mmu-miR-10a-5p
- mmu-miR-10b-5p
- mmu-miR-1187
- mmu-miR-1195
- mmu-miR-1198-5p
- mmu-miR-1199-5p
- mmu-miR-122-5p
- mmu-miR-125a-5p
- mmu-miR-129-5p
- mmu-miR-142a-5p
- mmu-miR-146a-5p
- mmu-miR-15a-5p
- mmu-miR-16-5p
- mmu-miR-17-5p
- mmu-miR-1b-5p
- mmu-miR-20a-5p
- mmu-miR-20b-5p
- mmu-miR-297a-5p
- mmu-miR-297b-3p
- mmu-miR-297b-5p
- mmu-miR-297c-5p
- mmu-miR-298-5p
- mmu-miR-29a-3p
- mmu-miR-29b-3p
- mmu-miR-3064-3p
- mmu-miR-3082-5p
- mmu-miR-3089-5p
- mmu-miR-331-5p
- mmu-miR-339-5p
- mmu-miR-3475-3p
- mmu-miR-363-5p
- mmu-miR-3961
- mmu-miR-3969
- mmu-miR-466a-3p
- mmu-miR-466a-5p
- mmu-miR-466b-3p
- mmu-miR-466c-3p
- mmu-miR-466d-3p
- mmu-miR-466d-5p
- mmu-miR-466e-3p
- mmu-miR-466e-5p
- mmu-miR-466h-5p
- mmu-miR-466i-5p
- mmu-miR-466j
- mmu-miR-466k
- mmu-miR-466l-5p
- mmu-miR-466m-3p
- mmu-miR-466m-5p
- mmu-miR-466n-3p
- mmu-miR-466n-5p
- mmu-miR-466o-3p
- mmu-miR-466p-3p
- mmu-miR-466p-5p
- mmu-miR-467g
- mmu-miR-5098
- mmu-miR-5101
- mmu-miR-511-3p
- mmu-miR-5114
- mmu-miR-5133
- mmu-miR-5135
- mmu-miR-546
- mmu-miR-665-3p
- mmu-miR-669m-3p
- mmu-miR-669m-5p
- mmu-miR-706
- mmu-miR-709
- mmu-miR-743a-3p
- mmu-miR-743b-3p
- mmu-miR-804
- mmu-miR-876-5p
- mmu-miR-93-5p
